Gene list: SLR24
Species: Homo sapiens
Database: Harmonizome dataset Achilles Cell Line Gene Essentiality Profiles
Description: cell line derived from kidney (Cancer Cell Line Encyclopedia)
Set type: cell line
Association: gene-cell line associations by sensitivity of cell line to gene knockdown
Measurement: relative cell proliferation

Increased fitness (203):
NEB, C1QBP, PTPRF, POU2F3, MTA1, CBL, SLC2A9, SOX9, CAPN11, TNKS, MFAP1, CCNI, CYBRD1, NR1I2, VAPA, HNRNPC, SOCS4, EDF1, CDK9, XAB2, RBMS1, AKAP10, HOXA9, PTGR3, ELAC2,
TWNK, CLASP2, RPS13, ATP6V0A1, ACOX1, CDK18, HCN1, SIN3B, ZNF454, NPC2, PTGDS, ZFR, EFNA2, DSCAM, PTPN6, ABHD10, KYNU, RPS19, ARID1A, LOXL4, HDGFL3, SRCAP, H1-2, GDF2, CHST14,
HOXA4, EIF5A, EFHD1, SLC10A2, CHAF1A, GNE, OVCA2, HLA-E, LOC100508408, WWP2, ABLIM1, SNRNP70, HSPA2, H3C4, OTUB2, TM7SF2, CABLES1, CBFB, WDR54, BMP2, FCRLA, CDC5L, CLN8, COQ3, AFG3L1P,
ANXA3, PLA2G4C, ARHGAP29, DEFA3, ZNF611, POC1B-GALNT4, GATAD2A, FAF2, KIF5B, NACA, PRSS2, H1-7, KARS1, SF3B2, H2AC12, TNFRSF8, SMARCA1, ACTL6A, NFRKB, GATA4, NFX1, EME1, DDR2, NAA25, RPS29,
SLCO4A1, RGS4, DPF2, EOMES, PEX11B, KCNE4, ALKBH7, PPP1R16B, CYP11B2, HOXC13, ZNF595, GPR132, SENP5, TAF3, ADAMTS18, LAMA3, DMBX1, FOXS1, ZNF57, KCNG4, PTGER3, IARS1, ZNF473, TGFBR2, COXFA4L2,
MAGI1, ABHD11, UBE2L3, NACA4P, FDX1, DUXA, IGF2BP1, KRT24, CLEC7A, OR6B3, SLC17A2, ZNF217, CTSH, PXK, H2AC25, ERVFRD-1, KLK1, HTR2C, PCGF6, ABHD16B, PDHA1, UHRF2, KCTD6, RNMT, MAGED1,
G3BP2, ADGRG5, HOXB6, FBXO34, DDX31, PHB1, NOTCH3, CAPN9, ALDH3B2, SKAP1, TNFRSF14, POR, PSMA8, KLF15, CXCL6, TIPE2, ZSCAN20, PRPH2, RPSAP9, MELTF, ARRB1, GRAP, NDUFB7, CUL3, BEGAIN,
MYBL2, BTF3L4, HPD, AKAP14, SLC26A1, CHRNG, ZNF423, ZNF581, SLC4A5, CLCA3P, SMARCB1, GPR32, UBQLN1, ARG1, TPMT, UGT2B28, SUPV3L1, UBA1, ABL1, KIR2DL1, ZCCHC9, ZEB2, RNF152, PPP4C, PEG3,
PRPF8, AKR1E2, EMP2

Decreased fitness (214):
MS4A14, RASGRP3, CX3CR1, SCN1A, RGS9, ADD1, FBXW2, OPN5, TNFRSF17, PPP1R10, TBL1XR1, SOAT2, KNDC1, SPTLC2, PCDHGC3, BTNL3, CD3G, NAPEPLD, NRIP3, LPAR1, RAB28, DELEC1, TNFRSF13C, UBE2D2, ABO,
GSDME, SNRNP27, KCNA6, DRP2, NINJ2, DPP7, CAMK1G, CD209, MPO, CYP21A2, ZNF77, ZNF513, HTR6, CCL26, ZNF460, TAS2R38, TBC1D2B, SPNS1, CEACAM1, PTGS2, KHDRBS1, PVR, PCDHGA5, TLX1, HIPK1,
SPHK1, ITPKA, SMAD9, NES, SRPRB, GBA2, MFSD11, CD36, EFCAB11, DTX3L, LRP11, RPP25, TRPM3, CACNA1F, ALG13, OR3A1, PPT2-EGFL8, AK8, CCNL1, CSNK1G3, PRKDC, MAB21L2, ZNF692, LILRB1, MTHFD2,
NEFL, DNAJC7, CSF2RA, TAS2R42, PCDHGA11, TCN2, RBBP6, WFDC12, SEC62, CTDSP1, DNASE1L2, RIC8B, ANKRD49, ZIM2, TNFAIP8L2-SCNM1, PDE6C, NLRP12, CNBP, CLK1, EYS, ZNF571, PAQR6, PIGK, ITGAL, TNFSF13B,
MAPK13, UGT2B17, KRT75, COL13A1, CD109, ZCCHC13, PCDH11X, TRAFD1, RAD9A, RBM26, RHOJ, ZHX2, CCR8, ARPC4-TTLL3, KCTD7, TGFBR3, NAPG, ADGRG6, ARF5, SLC25A13, GRIN2B, BTK, KIFC1, TUBD1, HYLS1,
STX5, BCL2L2-PABPN1, HLX, IRF1, ZNF84, PAQR5, RND3, MYNN, TRIR, AVIL, PIK3R2, GAL3ST4, ACP7, ATP11A, KCNIP4, LMBR1, USO1, DNAI7, RNF217, PAWR, RTP1, AGPAT5, EN2, PLAAT1, AGTR1,
RHOG, POP1, UGT2B15, TATDN2, CYB561, AGPAT2, KRT17, ST7, SLC26A11, MAX, ZNF25, LGSN, SLC34A1, DMRT3, BRCC3, TLE1, GPR119, SCARA3, EGFL6, PRAG1, NMNAT1, F11R, SREBF2, AJAP1, BST1,
CYP21A1P, CLNK, SFXN2, PRDM12, RAP1B, LSM4, ZNF257, GNAQ, CIB3, FURIN, ARPC4, AXIN2, WFDC11, TRPV3, GPR27, SSTR1, AGBL3, EPS15, PECAM1, GABRQ, CACNA2D4, ULBP3, MBNL1, ING2, OR4K17,
TMEM126B, ROBO3, GCLM, SLC35E4, DDAH1, GDF15, HIF1A, RIPK1, MFN1, LAD1, OR4D1, FGF13, NPRL2, INS-IGF2
